GO term: early phagosome
Species: Canis lupus familiaris
Database: Gene Ontology annotations
Description: A membrane-bounded intracellular vesicle as initially formed upon the ingestion of particulate material by phagocytosis.
Identifier: GO:0032009
Synonyms: early phagocytic vesicle
Parent terms: is a phagocytic vesicle
Child terms with annotated genes: early phagosome membrane (2)
Aspect: cellular component
Evidence codes: IEA electronic annotation; ISS sequence or structural similarity

Genes annotated directly (2):
- TLR9 (toll like receptor 9): located in, IEA; ISS
- RAB5A (RAB5A, member RAS oncogene family): located in, ISS; IEA

Genes annotated directly: located in, IEA (6):
- SYK (spleen associated tyrosine kinase)
- APPL2 (adaptor protein, phosphotyrosine interacting with PH domain and leucine zipper 2)
- APPL1 (adaptor protein, phosphotyrosine interacting with PH domain and leucine zipper 1)
- SLC9A9 (solute carrier family 9 member A9)
- UNC93B1 (unc-93 homolog B1, TLR signaling regulator)
- SYT11 (synaptotagmin 11)

Further genes annotated to more specific terms (1):
- RAB31 (RAB31, member RAS oncogene family)
